# cell communication

Organism: Macaca mulatta
Source: Gene Ontology annotations
Aspect: biological process
Further genes annotated only to more specific terms: 3752
Evidence codes: IEA electronic annotation

Any process that mediates interactions between a cell and its surroundings. Encompasses interactions such as signaling or attachment between one cell and another cell, between a cell and an extracellular matrix, or between a cell and any other aspect of its environment.

Genes annotated directly: involved in, IEA (71):
ABL2, ADGRV1, ATP1A2, ATP1A4, CACNA1D, CD40LG, CGB8, CNR1, CNR2, CPE, CRB1, DLL1, DLL4, EDA, FRAS1, FREM1, FREM2, FREM3, FSHB, GHRL, GHSR, GJA1, GJA10, GJA3, GJA4,
GJA5, GJA8, GJB1, GJB2, GJB3, GJB4, GJB5, GJB6, GJC1, GJC2, GJC3, GJD2, GJD3, GJD4, GPER1, GPR176, ITGB4, JAG1, JAG2, LHB, LILRA6, LOC114674119, LOC692338, LTA, LTB,
MLNR, NOS1, NTRK3, PTCHD1, RAB11FIP2, SLC8A1, SLC8A2, SLC8A3, TNF, TNFSF10, TNFSF11, TNFSF12, TNFSF13, TNFSF13B, TNFSF14, TNFSF15, TNFSF4, TNFSF8, TNFSF9, TSHB, TSPAN32

Identifier: GO:0007154
Parent terms: is a cellular process
Child terms with annotated genes: signal transduction (3587); cell-cell signaling (375); axon target recognition (1); cell communication by electrical coupling (7); transmission of nerve impulse (30); extracellular matrix-cell signaling (4); cell communication involved in cardiac conduction (31)
